Gene list: Germinoma
Species: Homo sapiens
Database: Enrichr library DisGeNET
Set type: genes associated with a disease
Resource: https://www.disgenet.org

Genes (13):
CASP8, CD34, CDKN2A, ESRG, KIT, KLF4, MGCT, NANOG, PDPN, SLC12A3, SNAI2, TP53, TWIST2
